Gene list: Prostate_gland (part 5 of 6)
Species: Homo sapiens
Database: Enrichr library Jensen TISSUES
Set type: genes or proteins expressed in a tissue or cell type
Resource: http://tissues.jensenlab.org/

Genes, continued:
ARV1, ANKRD54, LIN9, THNSL2, SLC25A24, MPV17L, KIAA0586, OR4C15, RAB35, EIF5, FXYD6, EFCC1, ITPRIPL1, PTPN12, TFCP2L1, OR2K2, GJA4, KRTAP2-1, PIR, RWDD2A, MTUS1, PPP2R2A, AQP8, MRPS7, FABP12,
THSD4, DNAH10, PDE10A, ATP5MF, TMX4, TM7SF3, HSDL2, GLOD4, HIGD1C, CCDC90B, DNAJC7, SLC26A6, SSX3, AMPD3, PDE4B, FBXO15, RAI14, TIGD2, PABPC1L2A, MTRES1, GLUD2, UBQLN2, ZIK1, PEX10, ZNF563,
LIF, G5E958, KRT23, GARIN5A, CDY2A, TAF5, GARIN3, EXPH5, POU4F3, NDUFA6, ELF1, BICD2, CD59, FBH1, CDY1, EVPL, TMEM134, RAP1B, SEC22A, PYROXD1, SFR1, RPS19BP1, RPL36AL, MTCP1, SPIRE1,
LDLRAP1, CARS1, AGRP, ING3, BRSK1, GCFC2, SMAD4, TENT5A, EIF4EBP1, SKOR1, NCAPG2, COX6A1P2, PTOV1, CHD9, IL6, AZGP1, SFPQ, TMC6, GLMN, REG3A, LMNB2, ABCF3, ZNF653, PABPC1L, CD33,
GRIN2C, IFTAP, OSCP1, DHAS1, MYOZ3, TES, ZNF611, SLC28A3, POLH, H6PD, SYNCRIP, SLAMF6, RSAD2, ADARB2, MANSC4, TDRD10, ABCC1, E7EMW9, JUNB, CPXM2, IL17RE, TMEM140, PIGQ, PRR12, LRRC41,
SLC25A27, APH1B, RBBP7, ZNF696, IQCN, CLRN3, AP5Z1, PROZ, PTGR1, NPEPL1, DEPDC1, SSBP2, SNTB2, PSMB11, ZNF282, APOBEC1, ITPRID2, ZNF662, PCDHB8, KLHL28, RPP14, INTS12, IFI30, NRXN2, UCN3,
PIP4K2A, SMIM24, DDX31, WWP1, SH3GL2, TNFRSF4, SIK3, REG1B, ITPR2, NLRC5, IPO8, L3MBTL3, TCF19, MGAT3, HNF1B, ZFAND2B, GNPTAB, PCP2, CHRDL1, GAREM2, SLC25A39, CLGN, NFIB, ZC2HC1B, RBPJL,
SAFB, HOXD10, ZNF573, RBM47, LYST, ZNF782, GPATCH4, DENR, MRPL42, SOX9, THAP12, SPATC1, ARRB1, SRPX2, HAPLN2, HSPG2, LEMD2, RBM11, NANOS2, NEU3, ANKS6, CCN3, TMED9, NAMPTP1, SYTL1,
IPO9, SCNN1D, ITGAL, IBTK, KDSR, RTP4, GATA6, NSUN2, SQOR, SCAND3, ANKRD49, HMGN4, GTF3C2, CCDC40, APOBEC3D, CHD1, TTC1, AARS2, PDGFRB, DOK6, DBI, ZNF570, TEAD3, PLA2G4D, FRS3,
METTL25, FZR1, ATG10, TNPO2, BLNK, ZNF467, PLAA, VPS53, ZNF275, MCM6, HOXD12, LINC01547, SNX1, CYB5R1, VCPKMT, ZNF770, PRKCA, CXCL11, CDH22, AMY2A, B4GALNT4, SARDH, ELP2, RBMXL1, THAP1,
MYDGF, USP48, ERCC8, CCDC15, CFAP144P1, UBE3A, KIF2B, METTL26, SCG2, CBR3, MYPOP, SLIRP, GFOD1, SELL, BCAR1, KLHL7, PTCD2, ARHGAP17, TSPAN17, RPL3, DDX6, UBE2NL, AMER1, STARD13, PCDHB10,
SELE, JAK1, SLC10A1, MAML1, HES6, ETFA, PAQR4, LRCH3, MED23, NME3, MAPK15, SLC52A2, FBXL20, S100B, ZDHHC15, DMAC1, C1QTNF6, RETNLB, NSMF, H2AC15, FARP1, RNF32-DT, CRELD2, CA11, FRK,
STAMBP, KIF21B, TBC1D7, DENND5A, ZNF208, PCARE, RRN3, DDB2, AKR1B15, SHROOM1, HK2, GTF3C6, CES2, DDI2, ZNF786, LTO1, ANKH, BMPR1A, TPPP2, WDR47, VPS28, VPS37B, ETNK1, MAP3K12, GDAP1L1,
KDM4B, FTSJ1, DHRS11, POP1, ETHE1, DOCK10, SLC29A1, TMTC2, TMPRSS12, PLIN2, ZNF331, BIN3, PRELID1, CASQ2, ALG13, CHEK2, MTSS2, MUL1, GMEB1, APOBR, TRIM44, TUBA1C, DUSP13B, USP3, MBD5,
BORCS7, BET1L, FAM43A, HENMT1, ICE1, POT1, PODN, H3C14, NCBP1, LKAAEAR1, PTPRN, HSP90AA1, ZFP28, FAM171B, GPR108, CSTF2, SCRG1, TTR, N4BP3, AARD, LOXHD1, PPIL4, LRRC14B, KRTAP2-2, PGK2,
PANK2, EPHA1, SPRY1, CTSW, TRMT13, ADGB, KLK4, MMP15, CCDC182, MTG1, EFNB1, PABPC3, FAM167A-AS1, HYAL4, PDPR, ZNF565, MYBPH, ACKR1, RBBP8NL, ATP6AP1, GLP2R, B3GAT1, SLC39A11, CMTM3, ECM1,
C20orf202, VPS13A, ZNF366, RUVBL2, SNCB, VSTM5, RFFL, PNLIPRP3, R3HDM2, NSF, BAG3, NSMCE3, PSME4, ZFP42, TRIM52, SLC17A3, RANGAP1, CD3D, Q6ZRL6, CCDC169, PYM1, TTLL5, SLC35C1, CGB2, IGFALS,
EIF1AD, ARHGAP18, ZFP36L2, POLR2C, RTKN, ZNF12, ZNF492, CT45A2, SYNE3, RNF4, IL17D, MFNG, PRICKLE1, MSANTD3-TMEFF1, RASSF3, FAM170A, ELAC1, PCDH7, KCNC1, ZNFX1, ACP6, AOC2, GRK3, EIF2S2, GLIS1,
ZNF354C, COLEC12, XPNPEP2, HIF1AN, GOT1, UROC1, SPTB, VWA3A, ZFHX2, SENP2, NUP62, CCAR1, EDNRA, OTUD7A, RBMX2, ANKRD13B, SPARC, PARP14, PPP1R3C, PKD2L2, MAFB, FKBP1B, S100A9, LMCD1, ZNF480,
EIF2AK3, OSTC, YEATS2, LHX9, LAP3, NWD2, BRI3, PTCD1, TIAL1, AL354898, BUD13, MAPK11, CAPN6, ELP4, CARD10, Q5VXX5, CEP250, DIRAS1, MRS2, DMAP1, NIBAN1, SLC2A8, ESRP2, TRIM59, ATXN2,
PCBD2, CFAP263, PRR11, CIC, BRF1, DCP1B, KLRK1, HES1, RSPH1, ODF2, SACK1A, HDAC7, COL12A1, NDUFB3, ADSS1, PTH1R, SYNRG, GAGE12F, MYH8, FDFT1, NMNAT3, GDF11, CCL3, DDX39A, PWP2,
DCTN4, IFI27, PEG3, ACIN1, CCNG1, PCIF1, CXADR, SPINT2, GSTA4, USP32, CAND1, VPS72, CCDC112, SEH1L, MPST, RASSF8, RGP1, CDK6, DNAH1, MLLT6, GORASP2, MCTS1, ADGRA3, SLC16A14, CDC42SE2,
EEF1B2, MIA3, PILRB, SPTAN1, FLVCR2, FNIP1, MRPL35, TNNI2, SLCO1A2, RYR3, ZNF266, NPC1, SPA17, TMEM201, PPM1G, METAP1, IFT54, STRA13, H2BC13, C3, MUS81, NDUFA10, MTA3, SYCE3, SCO1,
CLK3, IRS2, FASTKD1, AAR2, VAMP2, ECI1, MED8, CLIP3, CLCN2, FBXO28, TOMM40L, YIF1A, DTX3L, NT5DC4, SGIP1, L1CAM, CNN3, ALKBH1, PRKAA1, B4GALT5, DMD, ENPP1, CD44, TWSG1, ANKRD9,
ARL5B, IGSF9B, DIPK1B, NUDT3, HPS3, XAGE2, USP34, PARD6B, ZFP64, SAXO1, KCNC3, TKT, PHACTR2, NIPAL1, API5, TMEM215, B4DUG6, BLOC1S2, MIS12, MCM9, HTR2C, NLRX1, RPAP3, IDNK, CHRDL2,
HSPB1, SBF1, HARBI1, ZNF57, U2AF1, SNX32, TCEAL6, EDA2R, NLRP12, DCAF11, UBA3, EIF3F, PSMA1, FHIP1B, LARP4B, ADHFE1, SAP30, KCTD7, PIM2, PIK3C3, C21orf140, FGF10, UBE2G1, NFE2L2, SERPINB12,
RNF41, DENND2C, ALG1, ZNF83, FAM8A1, GLS2, SH3BP4, CFAP276, FAM241B, KLF2, NR4A2, ICAM1, SLC45A4, MTMR9, CBLN1, FEV, HTATSF1, UBR5, APOBEC4, BRIX1, LYSMD2, CRABP2, SEMA7A, INA, MRPS31,
PCDHAC2, PAQR3, OSBPL3, OR10Z1, ROGDI, CYB5D1, PDE7B, CAGE1, SOX12, ARAP2, ARHGEF6, ADRB2, CD52, SLC22A24, LAMA4, NFS1, PRDM6, COL4A1, MT1G, MFN1, DAND5, HBA2, TIMCC, RAD23B, PRPF19,
SEMA5A, CCN2, TRUB1, EMC4, FAM120A, RBL2, SH3BGR, ABRAXAS1, LPCAT2, B1B108, ECRG4, ALS2CL, DLL4, KTN1, EDARADD, INTS7, TNNC1, KBTBD4, HDGFL2, CHPT1, MPP7, PAPOLG, ZNF121, CCDC24, CHMP2A,
PLEKHJ1, Q5VZ43, CALHM2, NTRK1, POLR3K, PALLD, STARD5, WDFY2, SPSB3, H3C13, GEM, CDC27, LYRM1, TRAM2, RAB24, ETV3, STIM2, OR10Q1, FGF7, FGR, IFT22, MEPCE, TBC1D25, Q9HAZ8, CALB2,
CYTL1, B3GNT1, LDLRAD2, COTL1, KIF23, PIPOX, TMEM86B, SLC7A2, NUDT17, SFSWAP, ADARB1, SUPT3H, TDG, KRTAP25-1, SCAMP4, BTBD16, TSPYL2, PPP1R42, KCTD9, PPIL1, ASAH2, ZNF568, ARL15, SH3TC2, ZNF740,
SERPINA4, TADA1, ATP6AP1L, ABCC8, NAGA, ADAMTSL1, NKG7, KLHL20, CLCA4, HDAC9, PPIC, PCSK6, VCAM1, SFXN5, RGPD1, GID4, UBN1, LOC152586, RAB6C, CTCF, SUN2, ZNF407, AMHR2, ZNF549, C2,
ENOSF1, SAT2, SNX21, TBCE, SEPTIN5, FAM20B, CDA, DPM1, TUBB3, ZNF322, ANAPC5, COPS7B, MED15, WDFY3, SH3PXD2B, MFSD2A, SLC9B1, ANKRD44, MUCL1, GLDN, ARHGDIB, HTRA1, MOGS, RPH3AL, PRKCQ,
BPHL, CABLES1, WNT4, CAB39, PDK4, SRP9, KCTD4, INSYN1, PADI2, SRPRB, ARK2N, PPIAL4C, PLA2G10, WBP4, DDX1, SLC25A18, ARRDC4, GNAT2, SMOX, HSD11B1L, NUDT10, LRRC56, ADAM15, HAAO, ANXA8,
GLIS2, SH3RF1, TP53AIP1, ZNF41, DDIAS, FNDC8, MMADHC, CNOT4, GET1, COL9A2, USP31, ZNRF2, SMG1, KCTD10, LETM1, TIPIN, TBKBP1, ZNF624, ENPP5, NSMCE1, CBX7, ZNF562, CA8, DPM3, GPR61,
ARL6IP6, PIF1, PRDM4, LGMN, FZD1, CDH3, IL23A, RNF187, LEMD1, ENO2, DLGAP1, SGCE, COLEC11, MFSD6, CLU, ZNF74, PEBP4, INPP5A, FHIP2A, SIGIRR, DMRT2, CACNB3, PNN, ANKRD12, NIPAL2,
HECTD4, ANAPC4, BBS9, WDR45B, CNTN2, ZNF706, SLC49A4, LCLAT1, TSPAN6, C11ORF48, RAD51C, PTGES2, CETN2, KLRB1, EIF5A2, CD79A, DDR1, VIPR1, ZC3H12B, TNS1, GNA15, CYSTM1, EIF4G1, ZSCAN30, CCDC69,
BEX1, IRF2BP1, GRB7, RGL3, GFRA3, NCCRP1, TMEM69, HYAL2, UBXN4, TTL, PIGU, IFIT5, FICD, TMEM209, ISOC1, NCDN, YIPF7, ATP8A1, KCNK2, SH2B2, LILRA5, DDI1, ZNF559, CFAP92, DPPA3,
PSMD5, MYO9A, ZNF250, BSPH1, UBR3, FBF1, MACF1, GRM5, TTC32, PDHX, GFAP, UCHL3, IGF1, NEO1, DLG2, SLC48A1, JPT2, DIAPH3, IWS1, RGPD3, PLA2G12A, ZBTB44, MTSS1, BAHD1, PFDN5,
CARD11, AKR1A1, COMMD4, GPRIN1, HHEX, MACC1, CFAP61, TRAM1L1, ACAT2, YEATS4, LSG1, COL7A1, SLC3A2, URM1, FUCA1, ATG12, CLCF1, CPN2, CAMTA1, RFX1, SEMG1, CEND1, VSTM1, EVI2B, KY,
BCL6, TRIM27, PPP2R5D, SGMS2, WDR12, PLEKHG3, NUP62CL, TRIB3, ANKRD34C, CSNK2B, TM9SF1, BCLAF3, PHF12, SLC2A7, HMCN2, PPP4R3B, LTBP2, PHEX, CD96, NOS2, ZBTB4, MT-ATP6, VEPH1, HADHB, COX18,
SCGB1D2, CHCHD3, NOSIP, GNAI3, ING5, ZNF404, NAXE, CDC25C, USP39, C4orf51, C9orf40, PPM1M, TUBB1, ACBD5, NIF3L1, CMPK1, ANGPT4, ANAPC15, CCND3, SNX5, BTN2A2, RNF24, KIF5B, COL4A2, ZMYND12,
HSPBP1, WBP2, IFT38, CLSTN2, TPSD1, LST1, FILIP1, RAD1, SIM1, DPPA4, PLD6, WDR13, TMEM52B, MYO1A, TICAM1, MDFI, KRABD4, WDR70, C6orf118, GPAT4, CCDC13, ZNF732, ANAPC16, PPP1R9A, SNRNP48,
PPIF, C1QTNF9, PPIP5K2, PIP4P1, NUDCD3, TBC1D5, ARHGEF3, AGAP3, KCNJ8, DMXL2, ORMDL1, ITPR3, SNAPIN, ZNF526, TM6SF1, BRI3BP, CCDC85B, DCLRE1B, PPARD, SSX4, DKC1, TRAPPC2L, ZSCAN5A, PKIB, BAIAP2L2,
CILK1, CTNS, E2F7, ARSH, PUS3, Q9H3C3, HOMER2, PDCD6, TRDN, LHFPL6, SLC14A1, PLEKHO1, BBS2, CHAMP1, STYXL2, P2RY6, PTPN11, FRZB, DUS3L, SLC26A8, NRG1, DAXX, SHARPIN, PRXL2B, VDAC2,
ANTKMT, MICAL3, EXOC6B, NUDT12, GREM2, TTI1, GLUL, ALG14, CD22, PARP1, MYD88, CHUK, CDC42EP5, GNB2, GFRA1, TTLL10, STOML1, CLEC4D, LMF1, ORAI1, SUMO2, SEC23IP, POPDC1, MAMLD1, AFAP1L2,
DUSP14, MORF4L1, RASSF5, NDUFV1, BCLAF1, ANGEL1, ESYT1, H3C6, KCTD5, TTC21B, BMP4, COL10A1, RBFA, MRGPRD, LRTM2, ZP1, WDTC1, PIK3R1, PSMD4, CA5B, POGLUT2, DOCK11, GRWD1, HEATR9, GALM,
KHDC3L, HEMK1, SLC38A4, GJA8, SLC26A9, SLC12A6, GPR132, GBP1, RAP1GAP, MAFA, ADAM17, PCDH1, PRG3, PMPCB, ANKRD17, DIPK2B, GSTM1, TBC1D16, USP13, KLKB1, NDUFB4, FKBP11, SLC9A1, CLIC2, KIAA1549L,
THEMIS2, BEX2, ENTREP1, NUBP2, ARSB, SYNDIG1, EMC1, PNMA8B, CEACAM16, ZBTB16, GLYATL2, MIF, CLNK, SH3BGRL3, RIN3, RRP9, VSIG2, CDH18, OR5T1, GC, PIK3AP1, ATG4B, GTPBP3, OTUD5, EHD4,
RAB28, PRKCI, MTF1, KNOP1, WNT2, MFSD11, PQBP1, SLC8A1, ALCAM, PTPN18, BCL9L, TMEM160, SYT11, ADAMTS10, LIFR, RPS12, PHACTR3, AMD1, MAVS, GDE1, RECK, FCRL4, ATE1, MRPL38, IGFBP2,
AXIN1, SPP1, PLPP2, TMPRSS11D, SLC5A3, ZNF862, ZNF652, KCNMB4, EXOC3L1, KLF16, ALDH1A3, CCDC74B, NPM1, MACO1, TADA2B, PNLIP, TSPAN12, VSIG8, SPATA45, ZDHHC21, ZNF772, SEPTIN6, CEACAM5, USP45, NOP2,
TFB1M, MORC3, ZNF543, FAM76B, NAPG, GPR179, TNFSF14, RNF111, MEX3B, IL2, FLRT2, NDUFA13, ZNF776, HCRT, SLC25A4, ZNF81, COQ3, ZNF317, KLC1, EXT2, PALMD, GNG5B, SEMA4D, PRDX4, E2F4,
FAM218A, CEBPZOS, CYP2W1, TNFRSF13C, SLC16A9, CEP350, TGFB3, CREB3L2, H3-3A, SCN4B, MS4A14, RUNDC1, IP6K2, AP4S1, SFT2D2, PAXIP1, CCDC181, PRKDC, ASB13, GPAM, GZMH, STK17A, INVS, CTH, OXCT1,
MYADM, RSPH14, PPP1R11, ANKLE2, KIR2DL2, ZNF552, NCAPG, BTRC, LONRF2, KNL1, SRSF10, TNNI3K, OSBPL8, EN2, SLC22A16, SCFD1, KBTBD7, PNPT1, HACL2, NUDT5, TJP2, CCDC34, RHBDL2, ZBED3, SRRM4,
ERGIC1, HSPB6, FYCO1, ODAD2, SNAI1, MLH3, IZUMO4, SLC44A1, ACVR1, G0S2, GEN1, YKT6, SLK, NARS2, ZNF667, ATP10A, ZNF367, OR5T2, METTL16, CFAP298, FBXO11, PRSS22, MBIP, CXCL17, CDC123,
QSER1, RNF157, BSDC1, TMEM130, PPP1R1A, COX6C, CDKL3, PLAAT2, EPS8L1, GARS1, ATP5PD, TAF10, C1orf56, TERT, CES1, GTF2IRD1, GFRA2, CLEC4C, VWA5B2, NDUFS3, CGRRF1, MARCKSL1, FUT6, PTAFR, HDHD2,
TCEAL8, SPEF1, STAC3, FAM177B, PDLIM7, BHLHE22, USP50, TMEM100, EIF4A3, H2BC17, ASB9, DMTN, SLC18A3, CHRNA4, CDC73, TBC1D3F, PPP1R21, PALM3, ZNF195, CMAS, TMEM14A, PHF6, DOC2A, JKAMP, SMARCC2,
SLC35A5, ACADVL, TNFAIP3, SAMD13, SAMD10, DNAH6, ZNF143, ICMT, BTBD8, WIPF3, TBC1D3B, CCZ1, ADAMTS18, ARHGAP4, MAGEF1, STMN3, WWOX, TIE1, ZNF638, PLA2R1, FAM162A, POLE, TMEM143, GUCY2C, ELOVL6,
DRG2, AFTPH, PHF20, SAP18, RGS5, DCAF4, USP46, IRX5, CHN2, ASB3, NUDT21, MT1E, GRIK5, MZB1, ATP5IF1, TEX10, SINHCAF, VASN, SLC71A2, EPHB4, CDK11A, ZBTB35, HSPA6, LRR1, FAM53C,
TRAPPC6A, ENDOV, MRPL53, ANKRD20A1, GSTM2, CPA5, FBXO5, ANKRD46, CYP2S1, TMEM38B, RNPEPL1, PACRG, CAPN1, FZD2, CCDC28B, LIN7A, BNIP2, TRIM60, GRK4, ZFP2, C17orf58, PAPLN, BCL3, TOP2A, STXBP5,
KIF26B, LYG1, ASB10, FXR2, WIF1, HAPSTR1, DRC4, ABCC6, EBI3, VSNL1, RNF8, B4GALT1, DTD1, CD38, MTX3, UBOX5, GTF2E2, SLC25A44, ZBED4, CCN4, TGFBR3, ZSCAN1, TSLP, TBATA, FABP2,
YAE1, PET117, PMF1, EDN2, PDE1B, EBF1, UBE2R2, CAPRIN2, AIMP1, MRPL9, ALDH1L2, GRIP1, C1orf105, ZMYM1, VKORC1L1, RNF186, DEFB121, CFAP91, SFTPA1, ZFP36L1, METTL1, TBC1D10C, ABI3BP, PRX, EDRF1,
PLD4, WASL, MYBL2, CACNA2D1, MTF2, PTBP1, PLA2G4C, NKAIN2, TBL1Y, CDC42EP1, DAP3, CDT1, EPS8, SLC30A1, NDUFS4, RCBTB2, SMAD7, ACP5, GLIS3, ZNF816, RYR2, AKAP1, PDCL, ACOXL, KCNJ15,
CHD4, TMEM248, C12orf43, COL27A1, TTC38, RINL, DCAF8, CFHR5, PANK1, TMC5, KCNH3, CLYBL, SLC45A3, LRRC4B, ELOVL7, SRRM2, ESRRG, EI24, CD6, WDR26, SLC4A1, NDC80, BTBD6, EXOC3L2, SLC67A2,
TRIM35, INTS8, CAPN15, PDP1, METRN, RARS1, PLEKHM2, RGS9BP, WAC, RAB25, KCNH2, SLC39A7, TNFAIP1, USP21, SYCP1, DELE1, MT-CO2, B3GNT5, LRRC72, GPR27, PRRC2C, ZBTB40, TMEM116, SI, GCHFR,
FAH, TRAF1, FRMD6, ARID3A, PAMR1, DHFR, MAP1S, SEC14L1, ZNF596, SLC25A5, RNASEH2A, BTN3A1, ATL1, ITGA11, VAMP3, IL17RD, BHLHE23, SETD2, PCP4, GPRC5B, CENPU, NR3C1, SEC31A, CIB3, SRPRA,
ARHGEF26, CD300LF, MCRIP2, RAI2, TARS1, ARID1B, AK9, ZC3H12A, GABRB3, YRDC, ACAA1, CRIP1, DMTF1, SSR2, ZBTB5, CDKL2, SCUBE2, PUF60, CCDC172, NEURL1B, KLHL12, CALHM4, TLCD5, RPL27, ZSCAN29,
CRIP2, MYNN, TPD52L1, ZDHHC1, ZNF274, TIGD5, CEP85L, KIF16B, MFN2, CDRT15, NIBAN2, IL1B, TNFRSF1B, TIPE3, SEC14L2, ZNF777, HCFC1, NEK2, BTG3, DUSP11, SPDL1, RND2, MCM8, AHSG, TEX2,
CASP6, UCHL5, PAPOLA, VPS13C, FBXL12, ATG2B, GNAT1, TRAF6, PSMB9, SETX, RBSN, TCIRG1, WIPI1, HPSE, XKR6, YES1, OR4C5, DPP7, AP1M2, TPH2, TPD52L2, MEAK7, CCDC185, PLEKHA7, MAGI3,
CA3, REP15, SNED1, POLI, UTRN, TMEM108, TOMM22, LRRC39, CMBL, PARP4, ERCC4, PAGE4, ZGLP1, ATG2A, FAM50A, TUBD1, METTL2B, CIROZ, SRCAP, FOXRED1, MXD4, CBY2, ZNF771, TMEM240, TRIM23,
CD36, DYSF, ZNF524, TENT4A, DMXL1, TRIM9, BCCIP, EXOC3, CKLF, ARL8B, DCDC2, TKTL2, TRIM8, C10orf95, VPS50, BANP, NES, PNO1, RAB8B, ABLIM2, SH3GLB1, NEK9, CDKN1C, RALGAPA2, CTBP1,
TXNRD2, TPRKB, UBA6, DSG2, ESR1, SHF, SLC25A23, ARPC1A, ARF6, C2orf15, GPR78, BSN, TRIM62, RER1, CHEK1, CDKN2B, RAD51B, CNTNAP3B, RSRP1, COL4A6, RPL17-C18orf32, SLC15A4, CUL2, FRYL, TRIM5,
GSTO1, NPB, HAPLN3, SLC25A31, TBC1D21, APEX2, SLC22A23, TRAPPC8, TCP10L2, NCOA7, ATP6V0A2, SPNS1, OFCC1, DMRT3, OSGEP, PRKG2, PCSK1N, OTOP3, LBR, NUFIP2, ID1, NET1, UBE2I, SEC24A, CDK17,
MTA2, CACUL1, HBG2, KIFC3, MRPL39, NEB, CRY2, BOLA2B, DEFB133, BRD10, CDK8, PLCH2, PABPC5, GSDMB, DHX57, ALDH1B1, FCGR2B, ABCG2, ZNF33A, SASS6, HMGB3, COMMD2, FERMT3, ALAD, NCF1,
RORC, KCTD11, AGT, CFAP46, PLXNA1, MAP3K7, NOS3, GNB1L, ADRM1, CDCP1, DUSP4, ATP5PB, KCNAB3, CSGALNACT2, C5, CHMP4B, TRIP12, SNX10, CD163, ARB2A, WNT10A, WFDC5, GBA1, C2orf81, CLVS2,
ANP32E, NUBPL, PRSS42P, NFYB, FRAS1, E7EQL1, PFAS, ARL4C, SDHAF4, SEC62, FFAR3, SMPD3, ENC1, LAMP3, PRRG2, FBXW10B, ATP13A5, REG4, CCP110, PDE1A, CLDN18, SMS, ZFAND5, IL1R1, TMEM87B,
FBXL3, RPS15A, ZBTB7A, GGCT, SUMO4, TTLL6, LPAR6, RAB6A, ADORA3, RNF144A, NDUFAF1, MTPAP, SYCP2, BAZ1A, NUDT1, DAGLA, NAT14, RAP1A, TECR, NT5C2, ATP13A4, COX6A2, EIF2AK1, HGD, GGTLC3,
TNIP1, AHCTF1, VAV2, NKX6-3, THAP3, NFKBIA, STRAP, ID3, FLG, PROC, KRT19, CFAP44, SNRNP200, SH2D3A, FYB2, TMEM64, MATK, DRC9, RAB23, GPBAR1, RIMS3, DCAF15, CBLB, SMO, ZNF222,
QNG1, NEDD4L, CHCHD6, AK1, STK4, CSK, DROSHA, BANF2, MYH1, FUT3, CCDC42, GDPD5, H3C12, TLR8, LSMEM1, CAPRIN1, CMTM8, TRIM6, RBM45, ASB8, MYH7, MRAP2, OPRK1, ZNF528, CLN5,
TNFSF13B, ZEB1, KDM1B, THUMPD1, GPR88, F8WD29, PMM1, PLXNA2, BTD, ZNF93, COQ2, ZSWIM4, DCHS2, IL36RN, MAMSTR, MYO10, FAM153B, CNPY3, GSE1, PCCB, RPS6KB1, PRKAB1, RGPD2, SPATA2, TOX2,
FGF1, SPPL2A, DMWD, HLA-DRB5, LGALS7B, LRRC71, AGAP6, CEP97, RFC3, LYPLAL1, CSPP1, RBMS3, RMND5B, SHROOM3, INO80C, GPR21, PAFAH1B1, PLIN1, JOSD1, MLLT3, SLIRP-OT1, GARIN6, KIAA1549, ZFP3, SH3GLB2,
DCAKD, PLCB3, ERN1, ADD1, MEF2D, RFXANK, NT5DC1, ADCK2, MFSD8, CAV2, USP9Y, ID4, ABHD4, ITGB7, EHHADH, ANKMY2, RWDD2B, EVI5L, USP15, RETREG3, IST1, SUPT16H, NOTCH3, NUCKS1, PLEKHD1,
ERCC3, GPD1L, ZNF454, GABRQ, YAP1, NRSN2, GALK1, GRAP, SIPA1L3, PPIAL4G, AQP7, ZNF775, RSPH3, ZNF789, KRT12, GJA5, ARMCX1, TPI1, TACO1, ZFYVE16, UBXN6, PARD6A, HEATR1, H2AC25, AHR,
EXOSC3, GLUD1, ZP3, GUCY1A2, CRB3, SYTL4, ACSM5, APBA2, SYPL1, LPIN3, WASF3, NPRL2, TULP4, JAM3, CPPED1, HBG1, PRSS33, MYBPC2, GASK1A, UBQLN4, KLHL25, SOBP, DENND6B, ACBD4, POLA1,
COQ5, SLC45A1, LPCAT1, LIPE, TMEM126A, RPS7, LYSMD4, ABCC12, LETM2, TBC1D8, DPH1, MSX2, MED20, RIMBP3B, PIGZ, TIAM1, FREM1, PRRG4, GAD2, SLC2A11, OCIAD2, ZNF232, INTS6, DHX33, MSMP,
ZNF709P, DHRS3, HSD17B11, POU6F1, SIAH2, ATP11A, HOXA4, LHX2, AUP1, ACER2, CFDP1, ADAM11, MSTN, GJC3, RIOK3, UFSP1, SULT1A1, LIPH, RASGRF2, SLC25A20, CTDNEP1, PTPN2, DHRS4, PRSS21, FOXB1,
KAAG1, LRP1B, GABRB2, CNOT10, LRCH1, SREBF2, DYNC1I2, ZBTB17, KRT14, GLRA1, FKBP9, METTL24, OAZ1, ATP5ME, TENT5D, SLC16A5, HDAC6, OR51G1, KAT6B, RANBP6, CD209, ENTPD8, FAM204A, PLA2G12B, SH3GL1,
COLGALT2, OGDHL, DCUN1D4, RAD54B, CRKL, SEMA6A, C9, ZC3HAV1, STX7, KHK, RBM6, RHOC, ZNF592, YJU2B, HNRNPH2, OSGIN1, VPS33B, GCG, TMEM255A, MITD1, TENT5C, NMT2, TP73, EIF2S3, EHBP1L1,
LINC02693, SUV39H2, BCAT2, RDH16, TAF15, NAP1L2, ADCY9, RFLNB, GTF2IRD2B, IFITM1, PSTPIP2, KIF12, I3L2F9, EMC10, BNIP5, ZNF280D, CUL4A, ACAD9, MAGT1, KLHDC1, SLC38A7, H0Y5Z1, CACYBP, SSRP1, HCFC2,
PCMTD1, CASP2, CDC16, FGD4, CCDC12, RPP21, ERBIN, SDHD, MAD2L2, GRK5, PAWR, DCXR, HEXB, DNAJB12, CCDC157, MRPL41, PLAUR, CD14, TSR2, ZC3H7B, S100A11, GPBP1L1, ESS2, DNAAF11, Q86VG7,
GNL2, DGKE, ZNF649, APH1A, TBL1X, PDCD2L, CNKSR2, APOLD1, BUB1, ZDHHC3, SBK2, FLAD1, TMEM179B, GPX4, CNPY2, ATL2, CYTH4, KANK1, NOP14, USP24, PDS5A, RRM1, Q9NXN1, ARG2, PITPNC1,
LRFN2, CSPG4, TBP, TMEM266, FRG2, ZIC1, MYO19, TAF5L, DLGAP2, THYN1, C20orf144, CHMP4A, NTN1, PRSS8, CRH, TMEM43, SEMA6D, KRCC1, NEK5, ARMCX2, IRF4, TLX3, PIK3CD-AS1, SLC35E2A, CCNI2,
TIPE1, LRP10, GRAPL, NSL1, DCAF6, BFSP2, PPIP5K1, PRAME, GPHRB, ADAP2, ZCCHC2, ZNF586, POU6F2, RAE1, FAM120AOS, LANCL1, PAAF1, RNF123, DEPTOR, SEC61A1, TRABD2A, APOBEC3C, RIMS1, IFT43, ITGBL1,
POLD3, Q8WZ27, NRBF2, EXOC5, SETD1A, FABP3, PTK2, STX4, SPATA31F1, ELK3, CTSB, PON3, C1GALT1C1, AMACR, CWH43, ANKRD29, PALD1, CTNNA2, APOH, MFHAS1, CIMIP2A, ZNF436, EXOC7, HEATR5B, NEK7,
MYBL1, ZNF510, TBC1D15, MN1, L3MBTL1, EPM2AIP1, LRP3, EMP1, MAGEB5, HMG20A, TRANK1, ATP6V1B2, ZNF180, CDAN1, ZNF708, TP53BP2, EFNA5, SLC20A1, PF4, ZNF536, RCC2, SDAD1, HSPH1, GBP6, CAVIN4,
REC114, CSRP3, DNAJC19, RBM3, RBMXL2, ERGIC3, ARFGEF3, GOLGA8O, IKZF5, H1-6, MS4A4E, ZNRF3, LRATD2, PTRHD1, ADAT1, CCHCR1, KIAA1586, MRPL22, PYCARD, RTCB, ARID4B, GNAL, COX16, A2A3Q1, NDUFA3,
CCDC83, ELAC2, GCAT, MBD6, MRPS28, MFAP2, PFN2, TMEM121B, SMAGP, TBC1D13, ITIH5, NLGN2, ACAA2, HSF4, TSG101, UBL4B, MSN, TPP1, KLHL21, NFATC2, MZF1, NGLY1, GPR174, NOD1, MT1X,
VANGL2, PSMB2, C12orf42, ABHD17B, MCRS1, SAR1A, ACER1, BBC3, DFFB, GRIA2, PCYT1A, PSRC1, DDX56, DDX5, ZNF17, MPV17, N4BP2L1, HERC2, PHF24, RHBDF2, CPNE1, PTPN20, DMGDH, TKFC, ATP4B,
SRMS, PRR23E, ITGB1BP1, LRAT, MAFG, RHBDF1, RABGGTA, SPIN3, TNFSF18, ALDH8A1, LYSMD1, RBM33, SELENOK, VMAC, TMTC3, UBL5, CSRNP2, XK, ZNF609, RAD9A, TBC1D22B, CT83, PTPN4, SNRPC, TUBA4A,
CCDC137, MAP6, LUM, GTPBP10, SRC, ZNF800, ITIH3, MPHOSPH10, SERPINE2, LRRC58, FBN3, CEP19, ZFYVE21, C6orf89, FFAR4, ZNF479, LYPD6B, CACTIN, CCL5, AGGF1, MT-CO1, FBXO7, IGFBP6, SAMD1, CCR2,
KLK15, APBB1IP, DDX19A, SMPDL3A, HSD3B7, UQCRH, UNC50, MYH3, HAS3, POU2F1, RTN4, TRPC4AP, CLASRP, SMAD3, FXYD3, ZBTB42, SIKE1, AP1S2, SLAIN2, FAABTP, ARID5A, SAP130, NBPF6, SEMG2, CATSPER2,
RBP5, TPRA1, AGTPBP1, PER1, PPP4R3A, EMC9, LY6G6D, C5orf34, HOMER1, BTC, IL12A, ACOD1, MAN1A2, CLK1, SRF, INPP5D, TMEM115, KRT1, CYTH2, PLA2G7, TRARG1, AP5M1, LINC01590, RBIS, SMIM23,
NREP, FANCF, HMGXB3, KLHL24, DEFB1, GALNT5, LIMD2, MGAT4C, GADD45GIP1, TIMP3, RAD51AP2, LINC01565, FAM171A1, CCNP, SLC12A5, CSF3R, RPUSD2, HAUS4, POLR1G, APOOL, LINC02875, MIF4GD, ULK4, BCO1, ZNF35,
SMCO3, TMOD1, LIN7C, ZRANB3, HIBADH, NOP53, KPNA1, SLC25A30, DGKZ, BTAF1, EEA1, TRAPPC5, HESX1, RASIP1, TBX22, SLC2A9, CCDC150, CCDC136, DUS1L, MARCHF1, MRTFA, DSCC1, ARPP19, SELENOH, INSM2,
ATP9A, RBFOX2, CPLANE1, RTN4RL2, PRSS53, SMAP1, ATPAF2, DRC7, ALG2, DCUN1D2, NFKB2, USP22, CABIN1, MED31, HDDC2, TAX1BP3, ZNF671, ZNF525, B8ZZY5, HEXIM2, DRP2, DIAPH1, POTEF, BNIPL, PON1,
ZNF77, DLG1, COL18A1, FOLH1, MEIOB, WDR7, CASP1, SV2C, NDST1, CALM3, METTL2A, FNDC7, DDX53, LRRC74A, RAB11A, VAC14, MT1A, CCDC191, SMTNL1, NPR1, CYB5R5, FKBP2, AZU1, PRADC1, METTL22
